GO term: viral release from host cell by cytolysis
Species: Escherichia coli K-12
Database: Gene Ontology annotations
Description: The dissemination of mature viral particles from a host cell by the rupture of cell membranes and the loss of cytoplasm.
Identifier: GO:0044659
Synonyms: lytic viral release; viral exit from host cell by cytolysis; viral release by cell lysis; viral release by host cell lysis
Parent terms: is a symbiont-mediated cytolysis of host cell; is a viral release from host cell
Aspect: biological process
Evidence codes: IEA electronic annotation; IMP mutant phenotype; ISS sequence or structural similarity

Genes annotated directly (6):
- rrrD (lysozyme): acts upstream of or within, IMP PMID:17914239
- essD (putative phage lysis protein): acts upstream of or within, ISS PMID:17914239
- rzpD (putative prophage endopeptidase RzpD): involved in, IEA
- rzoR (putative prophage outer membrane lipoprotein RzoR): involved in, IEA
- rzoD (putative prophage lysis lipoprotein RzoD): involved in, IEA
- ydfD (lysis protein): acts upstream of or within, IMP PMID:26887840
